Organism: Homo sapiens
Source: Enrichr library GTEx Tissues V8 2023
Set type: genes expressed above or below average in a tissue or tissue sample
Resource: https://gtexportal.org/home/

Up-regulated or higher (100):
- ADGRD2 (adhesion G protein-coupled receptor D2)
- ARFGAP1 (ARF GTPase activating protein 1)
- ARHGAP36 (Rho GTPase activating protein 36)
- ASCL1 (achaete-scute family bHLH transcription factor 1)
- ASIC4 (acid sensing ion channel subunit family member 4)
- AVPR1B (arginine vasopressin receptor 1B)
- BAIAP3 (BAI1 associated protein 3)
- BPIFB3 (BPI fold containing family B member 3)
- C14orf39 (chromosome 14 open reading frame 39)
- C17orf107 (chromosome 17 open reading frame 107)
- C21orf58 (chromosome 21 open reading frame 58)
- C2CD4A (C2 calcium dependent domain containing 4A)
- C2orf15 (chromosome 2 open reading frame 15)
- CBARP (CACN subunit beta associated regulatory protein)
- CDKN2A (cyclin dependent kinase inhibitor 2A)
- CDRT4 (CMT1A duplicated region transcript 4)
- CFAP47 (cilia and flagella associated protein 47)
- CFC1 (cryptic, EGF-CFC family member 1)
- CGA (glycoprotein hormones, alpha polypeptide)
- CHGB (chromogranin B)
- CHST8 (carbohydrate sulfotransferase 8)
- CNGA3 (cyclic nucleotide gated channel subunit alpha 3)
- COL11A2 (collagen type XI alpha 2 chain)
- COL22A1 (collagen type XXII alpha 1 chain)
- COL9A2 (collagen type IX alpha 2 chain)
- CRHR2 (corticotropin releasing hormone receptor 2)
- CSHL1 (chorionic somatomammotropin hormone like 1)
- DGKK (diacylglycerol kinase kappa)
- FAM163A (family with sequence similarity 163 member A)
- FBXO16 (F-box protein 16)
- FFAR4 (free fatty acid receptor 4)
- FOXO6 (forkhead box O6)
- GAGE10 (G antigen 10)
- GAL (galanin and GMAP prepropeptide)
- GALR1 (galanin receptor 1)
- GCK (glucokinase)
- GH1 (growth hormone 1)
- GHRHR (growth hormone releasing hormone receptor)
- GHSR (growth hormone secretagogue receptor)
- GJB7 (gap junction protein beta 7)
- GJD2 (gap junction protein delta 2)
- GNAS (GNAS complex locus)
- GNB3 (G protein subunit beta 3)
- GPR50 (G protein-coupled receptor 50)
- HFM1 (helicase for meiosis 1)
- HTATSF1 (HIV-1 Tat specific factor 1)
- IGSF1 (immunoglobulin superfamily member 1)
- INSM1 (INSM transcriptional repressor 1)
- KCNH6 (potassium voltage-gated channel subfamily H member 6)
- KSR2 (kinase suppressor of ras 2)
- LHB (luteinizing hormone subunit beta)
- LHX3 (LIM homeobox 3)
- LMX1A (LIM homeobox transcription factor 1 alpha)
- MYO15A (myosin XVA)
- NAT16 (N-acetyltransferase 16 (putative))
- NEUROD4 (neuronal differentiation 4)
- NLRP1 (NLR family pyrin domain containing 1)
- NNAT (neuronatin)
- NPTX2 (neuronal pentraxin 2)
- OR10G3 (olfactory receptor family 10 subfamily G member 3)
- OR13C2 (olfactory receptor family 13 subfamily C member 2)
- OTOS (otospiralin)
- PCDHB1 (protocadherin beta 1)
- PCSK1N (proprotein convertase subtilisin/kexin type 1 inhibitor)
- PHF21B (PHD finger protein 21B)
- PLD3 (phospholipase D family member 3)
- POMC (proopiomelanocortin)
- POU1F1 (POU class 1 homeobox 1)
- PRL (prolactin)
- PRLHR (prolactin releasing hormone receptor)
- PROP1 (PROP paired-like homeobox 1)
- PTPRN (protein tyrosine phosphatase receptor type N)
- REC8 (REC8 meiotic cohesin complex component)
- RIIAD1 (regulatory subunit of type II PKA R-subunit domain containing 1)
- RIMBP2 (RIMS binding protein 2)
- RNF224 (ring finger protein 224)
- RPH3AL (rabphilin 3A like (without C2 domains))
- RTBDN (retbindin)
- SCG5 (secretogranin V)
- SIX6 (SIX homeobox 6)
- TAC4 (tachykinin precursor 4)
- TBX19 (T-box transcription factor 19)
- TCP11X1 (t-complex 11 family, X-linked 1)
- TCP11X2 (t-complex 11 family, X-linked 2)
- TGFBR3L (transforming growth factor beta receptor 3 like)
- TMEM244 (transmembrane protein 244)
- TMEM61 (transmembrane protein 61)
- TPH2 (tryptophan hydroxylase 2)
- TRHR (thyrotropin releasing hormone receptor)
- TRPC3 (transient receptor potential cation channel subfamily C member 3)
- TSHB (thyroid stimulating hormone subunit beta)
- UGT2A1 (UDP glucuronosyltransferase family 2 member A1 complex locus)
- VWA7 (von Willebrand factor A domain containing 7)
- VWDE (von Willebrand factor D and EGF domains)
- ZBTB49 (zinc finger and BTB domain containing 49)
- ZFR2 (zinc finger RNA binding protein 2)
- ZNF10 (zinc finger protein 10)
- ZNF667 (zinc finger protein 667)
- ZP1 (zona pellucida glycoprotein 1)
- ZSCAN1 (zinc finger and SCAN domain containing 1)

Gene list: Pituitary Male 60-69
